# regulation of mRNA stability (GO:0043488)

Organism: Caenorhabditis elegans
Source: WormEnrichr library GO Biological Process GeneRIF Predicted zscore
Set type: genes predicted for the term from their co-expression with genes already linked to it

Genes (200):
act-2, alg-2, ani-1, aph-1, apr-1, ari-1.4, asd-1, ash-2, attf-2, baz-2, bed-1, bet-2, blos-9, brc-1, brf-1, C05D9.7, C09E7.4, C33A11.2, C50B6.3, C50F2.2, cam-1, capg-1, ccr-4, cdc-14, cdc-25.2,
cdl-1, ced-4, ced-9, ceh-58, cfp-1, chdp-1, cic-1, citk-1, coh-1, csb-1, csk-1, cya-1, cyk-4, cyy-1, dnsn-1, dpff-1, dpy-21, dscc-1, EEED8.15, eelo-1, efl-1, egl-27, ekl-4, epc-1, ergo-1,
F10E9.3, F12F6.1, F31A3.5, F36D4.5, F48A11.4, F52D10.2, F54D5.5, fbxa-153, fsn-1, gck-2, gei-4, gei-6, gfl-1, gid-1, grp-1, H14E04.2, ham-3, hcp-6, hda-1, hda-3, hel-1, hlh-2, hmg-1.2, hmg-20, hmp-2,
hpl-2, hrpa-1, hrpf-2, hsr-9, hst-6, htz-1, icp-1, ing-3, inx-3, isw-1, jhdm-1, jmjd-2, K10C3.4, kle-2, lag-1, lat-1, lem-4, let-526, lex-1, lin-54, lin-65, lsd-1, lsy-12, lsy-2, lsy-22,
mab-20, mat-1, mbk-2, mbtr-1, mcd-1, mcm-10, mcm-7, meg-2, meg-4, mei-1, mes-1, mes-4, mig-14, mig-5, mis-12, mrg-1, mtm-3, mvb-12, mys-1, mys-2, nfyb-1, nhr-20, noca-1, nono-1, npp-7,
npp-8, nrd-1, orc-3, orc-4, otub-4, panl-3, par-2, pbrm-1, pcn-1, pen-2, picc-1, pig-1, plk-1, pola-1, pqe-1, pqn-59, psf-3, R09F10.3, rae-1, rbm-26, rcor-1, rfc-3, rif-1.1, rsa-2, sam-4,
scc-1, scc-3, set-21, sgo-1, skr-21, spr-5, sumv-1, sup-17, sur-2, swan-1, swsn-1, swsn-2.2, swsn-4, swsn-6, swsn-7, sys-1, T07F8.4, T09B4.5, T20F5.6, T23F11.4, taf-12, taf-6.1, tag-266, tam-1, tba-1,
tbp-1, tlk-1, top-2, tpxl-1, trcs-2, tres-1, ulp-2, unc-59, unc-71, unc-84, vab-1, vps-72, W03C9.2, wapl-1, wdr-5.1, wnk-1, xpo-1, Y42H9AR.4, Y48G1C.12, Y48G1C.8, Y77E11A.7, ZC53.1, zen-4, ZK484.3, ztf-8
